5S class rRNA transcription by RNA polymerase III
Arabidopsis thaliana, Gene Ontology annotations

The synthesis of 5S ribosomal RNA (rRNA), or an equivalent rRNA, from a DNA template by RNA polymerase III (Pol III), originating at a type 1 RNA polymerase III promoter.

Identifier: GO:0042791
Synonyms: 5S rRNA transcription
Parent terms: is a transcription by RNA polymerase III; is a rRNA transcription
Aspect: biological process
Evidence codes: IBA biological aspect of ancestor

Genes annotated directly: involved in, IBA (5):
- AT1G17450 (B-block binding subunit of TFIIIC)
- AT1G19485 (Transducin/WD40 repeat-like superfamily protein)
- AT1G59470 (B-block-binding subunit of TFIIIC protein)
- AT3G49410 (Transcription factor IIIC, subunit 5)
- AT5G24450 (Transcription factor IIIC, subunit 5)
